Organism: Homo sapiens
Source: Human Phenotype Ontology gene annotations

Genes with this phenotype in their diseases (2):
- CD96 (CD96 molecule): C syndrome (ORPHA:1308, frequent)
- GLI3 (GLI family zinc finger 3): Pallister-Hall syndrome (ORPHA:672, occasional); Pallister-Hall syndrome (OMIM:146510, very rare)

Phenotype: Midline facial capillary hemangioma
Identifier: HP:0007601
Parent terms: is a Facial capillary hemangioma
